microRNA set: GOLGB1
Species: Homo sapiens
Database: miEAA, miRTarBase mature

microRNAs (4):
hsa-miR-197-3p, hsa-miR-544a, hsa-miR-218-5p, hsa-miR-335-5p
